Organism: Mus musculus
Source: miEAA, miRTarBase mature

microRNAs (2):
mmu-miR-301b-3p mmu-miR-19b-3p

microRNA set: Cox5b
